Gene set: PMC7542236 F1
Species: Homo sapiens
Database: Enrichr library PFOCR Pathways 2023
Study: PMC7542236
Set type: genes read from a pathway figure of a published paper
Resource: https://pfocr.wikipathways.org/

Genes (10):
- ATG13 (autophagy related 13)
- CSK (C-terminal Src kinase)
- EIF4E (eukaryotic translation initiation factor 4E)
- HIF1A (hypoxia inducible factor 1 subunit alpha)
- IRS1 (insulin receptor substrate 1)
- MTOR (mechanistic target of rapamycin kinase)
- RHEB (Ras homolog, mTORC1 binding)
- RICTOR (RPTOR independent companion of MTOR complex 2)
- SRC (SRC proto-oncogene, non-receptor tyrosine kinase)
- SYK (spleen associated tyrosine kinase)
